# mitochondrial intermembrane space chaperone complex

Organism: Sus scrofa
Source: Gene Ontology annotations
Aspect: cellular component
Evidence codes: IBA biological aspect of ancestor; IEA electronic annotation

mitochondrial protein-containing complex localised in the mitochondrial inner membrane space that chaperones proteins to the TIM22 complex for insertion into the mitochondrial inner membrane.

Genes annotated directly (5):
- TIMM9 (translocase of inner mitochondrial membrane 9): part of, IBA; IEA
- TIMM10B (translocase of inner mitochondrial membrane 10B): part of, IBA; IEA
- TIMM8A (translocase of inner mitochondrial membrane 8A): part of, IEA
- TIMM13 (translocase of inner mitochondrial membrane 13): part of, IEA
- LOC102159422 (mitochondrial import inner membrane translocase subunit Tim10): part of, IEA

Identifier: GO:0042719
Synonyms: small TIM complex
Parent terms: is a mitochondrial protein-containing complex; part of mitochondrial intermembrane space
